Disease: hereditary nonpolyposis colorectal cancer type 4
Species: Rattus norvegicus
Database: Rat Genome Database disease ontology annotations
Description: A Lynch syndrome that has material basis in heterozygous mutation in the PMS2 gene on chromosome 7p22.
Identifier: DOID:0070275
Synonyms: HNPCC4; LYNCH4; Lynch syndrome 4
Parent terms: is a Lynch syndrome
Evidence codes: ISO sequence orthology

Genes annotated directly (3):
- Pms1 (PMS1 homolog 1, mismatch repair system component): ISO from ClinVar PMID:25741868
- Pms2 (PMS1 homolog 2, mismatch repair system component): ISO from CTD; ISO from OMIM; ISO from ClinVar PMID:10037723
- Rb1 (RB transcriptional corepressor 1): ISO from ClinVar PMID:12541220
